Organism: Homo sapiens
Source: miEAA, HMDD precursor

microRNAs (14):
hsa-mir-1-1, hsa-mir-1-2, hsa-mir-140, hsa-mir-148a, hsa-mir-149, hsa-mir-155, hsa-mir-1908, hsa-mir-222, hsa-mir-2861, hsa-mir-31, hsa-mir-3185, hsa-mir-34a, hsa-mir-608, hsa-mir-663a

microRNA set: Chordoma
